CREB1 (cAMP responsive element binding protein 1) (part 8 of 9)
Homo sapiens, UniBind robust binding sites

Method: ChIP-seq peaks with a well-placed motif match, within 1000 bases of a transcription start site; from most of the collection's experiments

Genes with a site, most supported first, continued:
AC107241.1, C2CD4B, AC007950.1, PCLAF, ENSG00000259316, ZNF609, ENSG00000248415, AC100830.3, SLC51B, SNORA24B, IGDCC4, DPP8, AC011939.2, AC110048.2, SKOR1, SKOR1-AS1, ITGA11, CORO2B, AC027237.4, RPLP1, ENSG00000245750, ENSG00000289525, SALRNA2, LARP6, THAP10,
CT62, ENSG00000261281, HCN4, LOXL1, ISLR2, ISLR2-AS1, CCDC33, ENSG00000280309, AC090826.2, ENSG00000277718, MIR6882, ANP32BP1, TMEM266-AS1, AC027243.1, ENSG00000260776, ENSG00000290665, ENSG00000290666, CIB2, IDH3A, CRABP1, ENSG00000279694, ENSG00000259474, HYKK, CHRNA3, CHRNB4,
ENSG00000290426, HNRNPCP3, ANKRD34C-AS1, ENSG00000259642, AC015871.4, ARNT2, ARNT2-DT, ENSG00000258010, ENSG00000270919, MIR5572, AC023302.2, CFAP161, IL16, LOC100288241, ENSG00000290947, RPS17, ENSG00000278013, ENSG00000284803, ENSG00000260836, CPEB1-AS1, FSD2, RAMAC, HDGFL3, SH3GL3, UBE2Q2P1,
LINC00933, ENSG00000291028, ENSG00000254779, LOC105370947, ALPK3, ENSG00000291212, ENSG00000259375, LINC01584, AC103871.1, NTRK3, ENSG00000260123, POLGARF, LOC105371031, ENSG00000241362, AC079075.1, ANPEP, ARPIN, ARPIN-AP3S2, ENSG00000259273, RN7SL346P, IQGAP1, LINC01585, RN7SL363P, PRC1-AS1, AC123784.1,
SLCO3A1, ST8SIA2, AC106028.2, AC106028.4, ENSG00000288991, AC112693.1, LOC105370987, LETR1, ENSG00000285700, ENSG00000259702, AC012409.4, TUBAP12, FAM149B1P1, LINC02253, RN7SL677P, LINC02351, ENSG00000259424, LUNAR1, AC015660.5, LINS1, ASB7, AC015712.7, ALDH1A3-AS1, ENSG00000259755, PCSK6,
PCSK6-AS1, ENSG00000226942, MPG, RGS11, ENSG00000230428, ENSG00000279255, Z97653.1, ANTKMT, CCDC78, MSLN, RPUSD1, CHTF18, SOX8, CEROX1, TPSP2, UNKL-AS1, PERCC1, CCDC154, AL031600.3, ENSG00000278987, MAPK8IP3-AS1, NHERF2, MIR1225, PKD1-AS1, CASKIN1,
AC009065.1, MIR3677, NTN3, ENSG00000215154, LOC652276, PRSS41, KREMEN2, LOC100128770, BICDL2, MMP25, ZSCAN10, ENSG00000228146, DNASE1, VASN, AC012676.3, ROGDI, ENSG00000285952, PPL, C16orf89, ENSG00000260338, AC007223.1, RNU6-328P, AC087190.2, ENSG00000261617, AC007221.1,
RNU6-633P, AC027277.2, TVP23A, ENSG00000262703, LOC101927131, LITAF, ENSG00000262801, AC010401.1, LINC02186, LINC02130, RRN3, ENSG00000260735, MYH11, MIR6511A3, ENSG00000279620, RPS15A, ENSG00000260430, ENSG00000261759, LOC124903658, TMC5, GPR139, UMOD, AF001550.1, ANKS4B, LOC105371123,
AC005632.6, AC005632.3, OTOA, RRN3P1, MOSMO, AC092119.3, VWA3A, LOC105371129, HS3ST2, LOC107984851, ENSG00000280400, SCNN1B, AC008870.1, PRKCB, CACNG3, LINC01567, HS3ST4, AC093516.1, RNA5SP405, RNU6-159P, LOC124903670, APOBR, ENSG00000288656, ENSG00000289755, ENSG00000289756,
ENSG00000279106, ENSG00000198106, ENSG00000289029, QPRT, C16orf54, AC009133.3, ENSG00000281348, FIMP1, TLCD3B, ENSG00000273724, ITGAL, BCL7C, MIR762, STX1B, PYCARD, PYCARD-AS1, ITGAX, AC026471.3, ENSG00000261614, VN1R67P, ENSG00000261457, C2orf69P1, ENSG00000260909, ENSG00000280376, ENSG00000260782,
AC096996.3, ABCC12, CBLN1, SYNAGE, ZNF423, AC007610.2, LOC124900375, ADCY7, ENSG00000261092, ENSG00000260249, ENSG00000260887, CASC16, LINC03064, ENSG00000260326, ENSG00000288801, LINC02169, AC018553.2, AC106742.1, MMP2, AC007495.1, ENSG00000279523, BBS2, MT3, MT1E, ENSG00000205360,
ENSG00000259923, MT1F, MT1X, ENSG00000259827, RPS24P17, PLLP, CCL22, CX3CL1, ENSG00000260828, RNU6-20P, USB1, ZNF319, RNU6-1110P, AC009118.1, LOC101927605, ENSG00000278499, CDH8, LINC02165, PPIAP48, ENSG00000278893, CDH11, LINC00922, ENSG00000261234, BEAN1, BEAN1-AS1,
AC010542.2, ENSG00000260851, CMTM2, CMTM3, AC018557.3, RRAD, CES3, CES4A, ENSG00000265690, HSF4, KCTD19, AC027682.6, ENKD1, C16orf86, NRN1L, PSMB10, DPEP3, ENSG00000289991, SMPD3, AC099521.3, AC126773.6, CDH3, CDH3-AS1, ENSG00000261395, TMED6,
ENSG00000259900, LOC100420066, NFAT5, MIR1538, ENSG00000291265, ST3GAL2, IL34, ENSG00000279123, CALB2, ENSG00000261611, AC009127.1, AC116667.1, RNU6-237P, AC099508.1, CTRB1, CHST6, ENSG00000287194, DUXB, ENSG00000260223, VAT1L, WWOX-AS1, LOC105371354, AC027279.2, LINC01227, SDR42E1,
ENSG00000288554, OSGIN1, RNA5SP432, AC040169.4, TAF1C, ADAD2, ENSG00000261471, AC025280.3, LINC02139, AC092275.1, AC092377.1, MIR6774, ENSG00000268804, AC092723.5, AC092723.4, LINC02135, ENSG00000268754, FENDRR, FOXF1, FOXC2, AC009154.2, ENSG00000289423, MIR6775, CA5A, CBFA2T3,
CDH15, CPNE7, VPS9D1-AS1, URAHP, LOC124903889, LIAT1, LOC105371430, NXN, ABR, ENSG00000235361, AC144836.1, PRPF8, AC130343.2, SERPINF1, RTN4RL1, ENSG00000279040, TRPV3, AC027796.1, P2RX5, P2RX5-TAX1BP3, CAMKK1, GGT6, MED11, TM4SF5, ENSG00000230201,
CHRNE, RNF167, SLC25A11, PFN1, ZNF232-AS1, ZNF232, SCIMP, SMIM48, PITPNM3, AC004706.1, MIR4520-1, MIR4520-2, ALOX12P2, PHF23, SLC2A4, AC026954.3, FGF11, SOX15, EFNB3, KDM6B, ENSG00000280046, KCNAB3, ENSG00000262730, GUCY2D, ALOX15B,
HES7, SLC25A35, ENSG00000289984, LOC124903916, ENSG00000265593, TMEM220, TMEM220-AS1, ENSG00000285220, ARHGAP44, ARHGAP44-AS1, MIR1269B, LOC124903931, ENSG00000279660, AC005703.2, ZNF286A, ENSG00000255104, PIGL, ENSG00000265401, ENSG00000239203, LRRC75A, LOC124903940, SRP68P1, ENSG00000272815, FAM106C, ENSG00000290698,
LINC03227, LINC02090, MPRIP, AC104024.4, ENSG00000290056, MIR6777, DRG2, AC107982.2, SLC5A10, SACK1G, ENSG00000262074, EPN2-AS1, LOC105371574, AC005722.4, AC015726.1, ENSG00000233098, CCDC144NL, ENSG00000274748, UBBP4, FTLP13, LINC02002, LOC105371597, ENSG00000266885, AC129926.2, LOC124903956,
ENSG00000266527, VTN, AC002094.4, ENSG00000279532, RPS7P1, FOXN1, RAB34, AC010761.4, FLOT2, AC024267.6, ENSG00000263370, SLC6A4, ADAP2, ENSG00000264148, ENSG00000266865, LOC107984974, AC079915.1, ENSG00000265118, EVI2A, RN7SL45P, AC007923.4, ENSG00000265574, ENSG00000287506, AC005899.3, C17orf75,
AC005899.5, AC005899.7, ENSG00000266718, AC079336.1, AC079336.4, ENSG00000279781, LOC105371734, ENSG00000264458, CCL8, AC022706.1, SLFN12L, AC015911.2, ENSG00000267359, ENSG00000267592, RDM1, ENSG00000275688, CCL15, CCL3-AS1, CCL3, CCL4, CCL4L2, DHRS11, HNF1B, LOC101929494, AC006449.1,
MLLT6, ENSG00000265428, ENSG00000280177, ARL5C, STAC2, PGAP3, ZPBP2, GSDMA, CSF3, RAPGEFL1, RARA-AS1, CCR7, KRT222, ENSG00000264058, AC004231.3, KRTAP2-3, KRTAP4-8, ENSG00000248807, KRTAP9-2, TBC1D3P7, KRT37, KRT19, KRT42P, ENSG00000278954, GAST,
HAP1, NT5C3B, ACLY, CNP, C17orf113, ZNF385C, GHDC, STAT5A, NAGLU, ENSG00000266929, TUBG2, CNTNAP1, CCR10, AC100793.4, RAMP2, RAMP2-AS1, WNK4, AOC4P, G6PC1, TMEM106A, RNU2-4P, CD300LG, FAM171A2, ITGA2B, GJC1,
HIGD1B, FMNL1, ENSG00000267121, MAP3K14, ENSG00000267446, CRHR1, ENSG00000264589, MAPT-IT1, STH, WNT9B, MIR5089, AC068234.3, ENSG00000228782, ENSG00000291120, OSBPL7, LRRC46, MRPL10, SCRN2, SP6, AC018521.3, ENSG00000263798, AC018521.2, PRR15L, ENSG00000289599, AC004477.3,
ENSG00000263787, HOXB-AS1, HOXB5, HOXB-AS3, HOXB7, ENSG00000244649, LINC03057, PRAC2, MIR3185, ENSG00000273750, ENSG00000277542, UBE2Z, ENSG00000248278, B4GALNT2, ABI3, GNGT2, PHB1, ENSG00000279036, NXPH3, AC027801.1, ENSG00000249176, AC009720.1, ENSG00000249406, XYLT2, AC021491.4,
CACNA1G, ABCC3, AC005921.2, LUC7L3, ENSG00000278963, AC005920.1, AC005920.3, CA10, KIF2B, AC034268.2, ENSG00000263125, AC007638.1, RNU6-1249P, GARS1P1, C17orf67, RNU6-1158P, AC007114.2, MSI2-AS1, AC015845.2, AC015813.4, AC015813.1, HSF5, MIR4729, RNU6-450P, TUBD1,
RPS6KB1, TBC1D3P1-DHX40P1, LOC105371848, HEATR6, ENSG00000267416, WFDC21P, H3P42, CHCT1, ENSG00000213228, TBX2, AC005746.2, ENSG00000267280, TBX4, BRIP1, TLK2, LOC105371856, ENSG00000264813, KCNH6, ENSG00000270587, LIMD2, ENSG00000125695, PRR29, PRR29-AS1, SMURF2, ENSG00000265982,
MIR6080, ENSG00000264057, AC037487.2, RPL36AP48, AC007448.3, ENSG00000279880, RN7SL622P, C17orf58, ENSG00000267472, FAM20A, MIR4524B, MIR4524A, ABCA5, ENSG00000267653, ENSG00000230258, ENSG00000267170, ENSG00000267471, CASC17, LINC02003, AC097641.2, SDK2, AC125421.2, TTYH2, MGC16275, DNAI2,
GPR142, RNA5SP448, CD300LB, LOC107985074, RAB37, NHERF1, ENSG00000266036, MIR3615, GRIN2C, OTOP2, HID1, CDR2L, MYO15B, ITGB4, AC087289.5, GALR2, FOXJ1, SNORD1B, SNORD1A, ST6GALNAC2, ENSG00000267084, ENSG00000267168, LOC105371899, ENSG00000280122, AC111182.2,
LINC01973, TMC6, TMC8, SYNGR2, TK1, AFMID, ENSG00000267737, RNU6-638P, C1QTNF1-AS1, RBFOX3, CBX2, AC100791.2, LINC01979, AC100791.3, CARD14, NPTX1, MIR1250, LMTK1, LINC03048, ENSG00000279692, CCDC137, OXLD1, AC139530.3, AC145207.2, SIRT7,
NOTUM, AC129510.1, AC132872.1, SECTM1, WDR45B, ENSG00000279613, AC087222.1, AC130371.1, ENSG00000262898, MIR8078, ROCK1P1, ENSG00000266575, ADCYAP1, ENSG00000265179, AP000894.3, ENSG00000132204, IGLJCOR18, DLGAP1-AS6, EPB41L3, MIR3976HG, TMEM200C, LOC121725015, AP001021.3, L3MBTL4, LAMA1,
RAB12, GACAT2, AP005120.1, PIEZO2, AP001109.1, ENSG00000266995, AP005264.3, PPIAP56, AP005264.1, ENSG00000279275, MC5R, RNU6-316P, GREB1L, GREB1L-DT, AC106037.3, GATA6, GATA6-AS1, AC091588.1, AC027449.1, CTAGE1, CABLES1, RMC1, LAMA3, RPL23AP77, LINC02958,
TTC39C-AS1, CABYR, ENSG00000265750, ZNF521, LOC107985126, CDH2, AC090506.1, DSC3, DSC2, ENSG00000265888, PGDP1, WBP11P1, AC025887.1, AC104985.1, DTNA, AC015967.1, GALNT1, FHOD3, AC015961.2, CELF4, LOC124904288, AC100781.1, MIR924HG, SYT4, RNA5SP455,
ENSG00000287673, AC102797.1, ENSG00000279367, ENSG00000279366, ZBTB7C-AS2, ZBTB7C, ENSG00000266984, ENSG00000277907, ENSG00000279250, ENSG00000267764, LINC02837, ENSG00000266997, RNU1-46P, LINC01929, FECH, ENSG00000231544, AC105105.1, ALPK2-AS1, LINC01926, LOC124900406, CCBE1, AC010776.2, ENSG00000224161, CDH20, SERPINB2,
SERPINB10, RPL12P39, LINC00305, CDH7, DSEL, DSEL-AS1, ENSG00000288828, RN7SL795P, NETO1, ENSG00000263958, CYB5A, AC015819.5, AC090338.1, LINC01893, AC009716.1, AC027575.2, ENSG00000266844, MBP, AC123786.3, AC091027.1, SALL3, ENSG00000263146, ENSG00000279637, AC018445.1, AC021594.2,
PARD6G, GZMM, MISP, PLPPR3, PRTN3, ELANE, CFD, GRIN3B, AC004528.1, CNN2, ENSG00000279488, ENSG00000248015, GAMT, ADAMTSL5, AC012615.4, AC012615.5, BTBD2, DOT1L, LINGO3, AC005258.2, RN7SL121P, AC092068.2, AC006538.1, ENSG00000267063, CELF5,
ENSG00000279599, TEKTIP1, CACTIN, MATK, ATCAY, NMRK2, ENSG00000289254, AC016586.1, CREB3L3, SHD, FSD1, AC011498.3, ENSG00000267408, ENSG00000290068, ENSG00000267484, KDM4B, LOC105372253, ENSG00000233270, SAFB2, SAFB, RFX2-AS1, ACSBG2, DENND1C, CD70, RPL7P50,
TNFSF14, VAV1, ENSG00000269761, ENSG00000283679, SAXO5, RETN, PRR36, CCL25, ANGPTL4, ADAMTS10, NFILZ, ZNF558, AC008734.2, ENSG00000267332, ENSG00000275787, ENSG00000290821, OR7E18P, ENSG00000291231, P2RY11, DNMT1, AC011511.3, ICAM4, S1PR5, RNU7-140P, KANK2,
ANGPTL8, ENSG00000267174, ELAVL3, AC008543.3, AC008543.4, ZNF700, ENSG00000267179, ENSG00000286098, ENSG00000257355, ZNF878, ZNF844, ENSG00000214189, ENSG00000290812, LOC100289333, ENSG00000234773, ZNF443, ENSG00000268870, MAN2B1, AC010422.7, AC018761.2, ENSG00000267417, LYL1, ENSG00000267582, IL27RA, AC022098.2,
EEF1DP1, ADGRE5, PKN1, GIPC1, ADGRE3, ZNF333, ADGRE2, ENSG00000269787, OR7A11P, NOTCH3, EPHX3, AKAP8L, PGLYRP2, CYP4F12, CYP4F11, OR10H4, ENSG00000269243, FAM32A, ENSG00000289333, ENSG00000290070, AC008764.7, ENSG00000279748, TMEM38A, NWD1, F2RL3,
AC020908.1, USE1, NR2F6, MRPL34, BST2, BISPR, SLC27A1, MAP1S, SNORA68, KCNN1, IL12RB1, PGPEP1, MIR3189, LRRC25, GDF1, CERS1, ENSG00000269019, HAPLN4, TM6SF2, ENSG00000267629, SUGP1, MAU2, ZNF101, ENSG00000267383, ZNF737,
ZNF431, ZNF493, LOC105372321, AC123912.1, AC123912.2, ZNF100, ENSG00000268140, LINC01859, ZNF730, AC074135.1, ZNF724, LINC01224, ENSG00000267696, ENSG00000279882, LINC00662, LINC02987, ENSG00000267630, AC007786.2, AC008507.2, ZNF536, AC005597.1, ENSG00000267662, LINC01782, TDRD12, AC008736.2,
ENSG00000289378, SLC7A10, AC008738.5, AC008738.2, CHST8, LSM14A, LINC02965, ENSG00000221857, FXYD1, ENSG00000279619, FXYD5, FAM187B, LSR, U62631.1, FFAR1, FFAR3, LINC01531, AD000090.1, ZBTB32, LIN37, ARHGAP33, KIRREL2, RN7SL402P, LRFN3, AF038458.2,
COX7A1, ENSG00000266973, ZNF790-AS1, AC093227.1, ENSG00000267422, ENSG00000291089, SIPA1L3, WDR87, C19orf33, RASGRP4, CAPN12, RINL, ENSG00000269547, FBXO27, ENSG00000269172, NCCRP1, SYCN, IFNL4P1, DLL3, ENSG00000269588, LGALS13, ENSG00000269519, LOC100129935, LGALS17A, LGALS14,
CLC, ENSG00000187534, TTC9B, ENSG00000279759, CYP2S1, TGFB1, B3GNT8, ENSG00000269800, LINC01480, CEACAM21, AC243960.1, CEACAM6, CD79A, POU2F2, ENSG00000254887, TMEM145, MEGF8, PSG6, LYPD3, KCNN4, ZNF230, ZNF230-DT, ZNF223, ZNF112, IGSF23,
MIR8085, BCAM, RNU6-611P, KLC3, RTN2, PPM1N, GPR4, EML2, FBXO46, RSPH6A, NOVA2, PGLYRP1, AC007785.1, HIF3A, ENSG00000269151, PNMA8B, ENSG00000269014, MEIS3, AC010519.1, SELENOW, CRX, SULT2A1, BSPH1, ZNF114, ENSG00000268186,
GRIN2D, AC008403.3, SACK1E, SEC1P, CA11, RNU6-317P, TULP2, AC026803.1, KCNA7, TEAD2, SNORD32A, SNORD35A, PRR12, CPT1C, AC011495.3, ZNF473CR, ZNF473-AS1, MYH14, NAPSB, AC008655.2, SYT3, SHANK1, ACP4, AC010325.2, KLK1,
KLK10, AC063977.6, C19orf84, ENSG00000254760, ZNF577, ZNF649-AS1, ZNF649, ZNF350-AS1, ENSG00000123870, LOC122539214, ZNF816, ZNF816-ZNF321P, AC010328.1, ZNF702P, ENSG00000290987, ZNF525, ZNF765, ENSG00000269842, HMGN1P32, MIR371A, MIR372, MIR373, LOC124904767, MIR371B, PRKCG,
MIR935, ENSG00000224579, LAIR1, LILRB1, ENSG00000215765, KIR3DL3, GP6, TNNT1, TMEM150B, GARIN5B, IL11, SHISA7, SBK2, SBK3, ZNF865, AC010525.1, ENSG00000266907, AC005498.1, ZNF470, ZNF470-DT, AURKC, ZNF154, ZSCAN1, ENSG00000269236, ZNF544,
ENSG00000283515, LOC105373346, LINC01115, ENSG00000283766, PXDN, ENSG00000232057, MYT1L, TRAPPC12, ENSG00000289136, DCDC2C, AC010907.1, AC108025.1, LOC112268411, ENSG00000236790, ENSG00000236008, ENSG00000230886, ASAP2, IAH1, AC082651.4, ENSG00000243491, AC104794.4, LOC124900530, ATP6V1C2, ENSG00000230952, E2F6,
ENSG00000239899, NTSR2, LPIN1, AC012456.1, ENSG00000290030, AC009486.2, LOC100506474, RNU6-1288P, LRATD1, NBAS, MYCN, MYCNOS, GACAT3, AC130710.1, ENSG00000279663, CYRIA, AC008164.1, RN7SKP168, RAD51AP2, MSGN1, LINC00954, AC012065.3, AC115619.1, AC010872.2, LOC100507562,
MFSD2B, FKBP1B, AC009228.1, CENPO, PTRHD1, POMC, GAREM2, CIMIP2C, KCNK3, DPYSL5, ABHD1, SLC30A3, DNAJC5G, TRIM54, KRTCAP3, FNDC4, LINC01460, AC104695.4, RNA5SP89, ALK, GALNT14, RNA5SP90, ENSG00000235064, CRIM1-DT, FEZ2,
EIF2AK2, ARL14EPP1, PRKD3, PRKD3-DT, QPCT, LINC03063, AC016995.1, ARHGEF33, LOC375196, THUMPD2, LINC01914, VDAC1P13, HAAO, ENSG00000288886, ENSG00000232202, AC010883.1, ENSG00000252804, LOC100421122, ENSG00000278957, ENSG00000276229, ENSG00000277809, LINC01833, ENSG00000274547, SIX3, SIX3-AS1,
SIX2, AC093702.1, AC009236.2, RPL36AP14, LINC02583, LOC124906002, ENSG00000284608, ENSG00000239332, AC093732.1, ENSG00000234690, RN7SKP119, MSH2-OT1, STON1-GTF2A1L, STON1, GTF2A1L, ENSG00000239995, LHCGR, ENSG00000279956, NRXN1-DT, LOC105369165, GPR75, TSPYL6, AC092839.2, ENSG00000227799, MTIF2,
EFEMP1, MIR216B, CCDC85A, LOC100129434, LOC644456, AC009970.1, ENSG00000274769, AC092567.1, MIR4434, RN7SL211P, CEP68, LINC02245, ENSG00000237979, ENSG00000214533, ENSG00000235495, ENSG00000214525, PROKR1, LINC01890, RNU6-1216P, RNA5SP96, ANXA4, GMCL1, TIMCC, AC022201.2, AC005234.2,
LINC01143, VAX2, ENSG00000277764, ATP6V1B1, ATP6V1B1-AS1, OR7E91P, AC007881.2, RNU6-105P, DYSF, ENSG00000289327, CYP26B1, NOTO, LOC105374802, ENSG00000204872, ENSG00000287250, ENSG00000271536, MOB1A, AC073263.2, AUP1, HTRA2, ENSG00000108442, AC104135.1, EVA1A, CTNNA2, LRRTM1,
ENSG00000182814, AC106874.1, ENSG00000213400, ENSG00000186854, TCF7L1, TCF7L1-IT1, ENSG00000246575, ENSG00000270532, RETSAT, ELMOD3, RNU1-38P, CHMP3-AS1, RGPD2, MTATP8P2, THNSL2, ANKRD36BP2, IGKV4-1, ENSG00000225136, IGKV6D-41, ENSG00000291142, ENSG00000213355, ZNF892, ENSG00000289370, ANKRD33BP1, OR7E102P,
ANKRD36C, ADRA2B, AC012307.1, LOC105373496, ENSG00000273634, FAHD2B, ENSG00000279791, ANKRD36, CNGA3, AC092675.2, AC092675.1, INPP4A, CRACDL, AFF3, CHST10, ENSG00000238029, PDCL3, LINC01849, LOC105373508, TBC1D8, TBC1D8-AS1, SNORD89, CREG2, RFX8, ENSG00000281162,
ENSG00000289167, ENSG00000256637, AHCYP3, ENSG00000234177, ENSG00000233639, POU3F3, AC018730.1, LINC01159, MRPS9-AS1, GPR45, AC108058.1, ENSG00000238250, ST6GAL2, AC064869.1, SLC5A7, SULT1C5P, ENSG00000271284, BUB1, LOC105373554, ACOXL, ACOXL-AS1, RN7SL297P, RGPD8, AC012442.1, ENSG00000231747,
IL1A, IL36RN, IL1RN, PSD4, ENSG00000234997, ZNG1B, DDX11L2, DPP10, DPP10-AS1, ENSG00000235871, ENSG00000236255, HTR5BP, C1QL2, TMEM37, SCTR-AS1, SCTR, TMEM185B, AC018866.1, GLI2, ENSG00000286481, GYPC, CYP27C1, PROC, MIR4783, AC010976.1,
AC012306.2, ENSG00000286873, LINC01856, RAB6C, RAB6C-AS1, AMER3, LOC124907890, POTEE, ENSG00000285819, CCDC74A, ENSG00000290902, LYPD1, LCT-AS1, CXCR4, THSD7B, ARHGAP15, QTMAN-AS1, ENSG00000279166, ZEB2-AS1, ENSG00000275372, ENSG00000232606, ENSG00000287115, ENSG00000229143, ENSG00000281469, ENSG00000231079,
AC105402.4, ENSG00000228236, RNU6-601P, RND3, TNFAIP6, CACNB4, AC079790.1, AC012066.2, KCNJ3, AC061961.1, MTCO1P45, GPD2, CYTIP, ACVR1C, ENSG00000234890, AC009487.1, AC009487.3, SLC4A10, AC062022.2, KCNH7, FIGN, SCN7A, STK39, MIR4774, DHRS9,
LRP2, MYO3B, DLX1, ENSG00000232555, AC078883.2, ENSG00000232788, ENSG00000230104, RAPGEF4, AC016737.2, SP9, GPR155, ENSG00000226853, AC010894.3, CHN1, EVX2, HOXD13, HOXD10, ENSG00000226363, PDE11A-AS1, PDE11A, ZNF385B, MIR1258, UBE2E3, ENSG00000236153, ENSG00000234663,
NEUROD1, FRZB, AC093639.2, ZSWIM2, RNA5SP114, MIR1245A, MIR1245B, ASNSD1, ASDURF, ENSG00000286165, ENSG00000290089, AC006460.1, CAVIN2, ENSG00000233766, ENSG00000213946, TMEFF2, ENSG00000226242, AC074290.2, AC073973.1, RNU6-169P, LINC01825, HECW2, RFTN2, BOLL, PLCL1,
ENSG00000225421, RNY4P34, ENSG00000244301, NDUFB3, HYCC2, ENSG00000289026, AC079354.3, SNORD70B, CD28, ENSG00000225216, RPL27P8, ENSG00000277502, ENSG00000180105, ADAM23, FAM237A, AC007879.2, ENSG00000223433, SAILR, AC083900.1, IDH1, IDH1-AS1, MAP2, ERBB4, AC108066.1, AC093865.1,
ENSG00000289002, VWC2L, AC072062.1, LOC102724849, MREG, AC098820.3, AC073321.1, LINC01280, CYP27A1, LOC124906119, ENSG00000236445, FEV, CRYBA2, MIR375, AC114803.1, RESP18, ENSG00000232789, DES, ENSG00000286143, SPEGNB, AC053503.5, GMPPA, ENSG00000290000, RPL23AP28, GAPDHP49,
MOGAT1, ENSG00000234193, KCNE4, MRPL44, DOCK10, AC062015.1, IRS1, AC010735.2, SCYGR5, SLC19A3, RNA5SP121, ENSG00000229172, CCL20, DAW1, LOC124907995, SP140L, SP100, RNU6-451P, ENSG00000283202, ENSG00000289157, ITM2C, GPR55, AC012507.3, ENSG00000235013, AC009407.1,
AC017104.1, SNORA75, SNORD82, ECEL1P2, ECEL1, RNU6-107P, INPP5D, AC013726.1, USP40, AC112721.2, MLPH, ENSG00000289261, MIR6811, ESPNL, LINC02610, AC012485.1, AC012485.2, AC016999.1, LINC01107, ENSG00000234279, TWIST2, MIR4269, AC093802.2, COPS9, AC124861.2,
AC124861.1, RNPEPL1, UICLM, SNED1, AC093585.1, ENSG00000225521, AC005104.1, BOK, LOC105373974, RNA5SP122, ENSG00000215023, PDCD1, FAM240C, ENSG00000237940, TCF15, SCRT2, ENSG00000270299, RSPO4, LOC100289473, CPXM1, PCED1A, VPS16, PTPRA, UBOX5-AS1, LOC124904983,
ENSG00000288577, LINC01730, RPL21P2, ADRA1D, RPS4XP2, RASSF2, ENSG00000225640, FERMT1, AL080248.1, ENSG00000276385, LAMP5, LAMP5-AS1, PAK5, AL354824.1, AL158042.1, BTBD3, LOC613266, AL049794.2, OTOR, AL121892.1, AL035045.1, ENSG00000212555, OVOL2, AL160411.1, AL049646.1,
SLC24A3, AL136090.1, ENSG00000287430, RIN2, AL121761.1, LINC00237, NKX2-4, LOC105372558, ENSG00000278041, NKX2-2, ENSG00000289590, ENSG00000289431, LOC105372564, ENSG00000230400, LOC124904963, THBD, LINC03125, AL157413.1, AL049594.1, CST7, VSX1, LOC284798, ENSG00000279322, ENSG00000227195, MIR663A,
FRG1CP, ENSG00000291100, FRG1BP, ENSG00000290901, REM1, DEFB124, MIR3193, ABALON, BCL2L1, AL121583.1, LOC101929698, AL133343.1, DNMT3B, BPIFB2, RPL12P3, BPIFB9P, ENSG00000181741, AL109923.1, PROCR, MMP24, ENSG00000230155, FER1L4, AL035420.1, NORAD, EPB41L1,
SLA2, GHRH, SRC, NNAT, ENSG00000228234, LINC00489, VSTM2L, SNORA71D, ADIG, ENSG00000289012, ARHGAP40, SLC32A1, ENSG00000229976, L3MBTL1, GTSF1L, TOX2, GDAP1L1, R3HDML, ADA, KCNK15, YWHAB, AL008725.1, ENSG00000283142, LOC101929863, MATN4,
TP53TG5, DBNDD2, WFDC2, LOC107987282, PLTP, RPL13P2, AL031687.1, CDH22, SLC13A3, SLC2A10, LOC101927377, ENSG00000289329, ZMYND8, ENSG00000289848, ENSG00000224565, RNU6-563P, LINC01523, ENSG00000287335, ENSG00000289072, SNORD12, SNORD12B, ENSG00000277967, ENSG00000283529, ENSG00000290421, KCNB1,
PTGIS, RN7SL672P, ENSG00000279835, ENSG00000287511, LINC01524, AL031674.1, TSHZ2, AL391097.2, MIR4756, MIMS2, GCNT7, FAM209B, TFAP2C, AL133232.1, RNU6-929P, SPO11, ENSG00000218018, ENSG00000124097, ZBP1, APCDD1L, APCDD1L-DT, AL132655.2, MIR296, ENSG00000274491, ENSG00000275069,
CTSZ, ZNF831, CDH4, LOC105372703, CDH4-AS1, LOC105372705, HRH3, LAMA5-AS1, LAMA5, LOC105376995, MIR133A2, RPL7P3, ENSG00000273812, ENSG00000289634, ENSG00000232121, SLCO4A1, AL357033.1, ENSG00000277496, MRGBP, AL117379.1, BHLHE23, ENSG00000125514, AL096828.6, AL096828.1, FLJ16779,
EEF1A2, PTK6, TNFRSF6B, ENSG00000273154, ENSG00000273047, MIR1914, UCKL1-AS1, AL355803.1, LKAAEAR1, OPRL1, AL121581.2, PCMTD2, LOC102724594, LOC102724652, RNA5-8SN2, ENSG00000277572, SAMSN1, ENSG00000228600, ENSG00000288555, AJ009632.1, AP001172.1, ENSG00000280432, NCAM2, RN7SKP236, LINC00158,
LINC00515, JAM2, ADAMTS5, LINC00161, RWDD2B, MAP3K7CL, GRIK1-AS3, TIAM1-AS1, AP000254.2, ENSG00000234107, OLIG2, OLIG1, AP000282.1, USF1P1, IFNGR2, ENSG00000289939, TMEM50B, LINC01426, CBR1, ENSG00000289001, ATP5MFP1, CLDN14-AS1, ENSG00000289221, ENSG00000237646, ENSG00000215734,
RIPPLY3, DSCR9, DSCR4, DSCR8, ENSG00000205622, ENSG00000289445, AF129408.1, B3GALT5-AS1, DSCAM-AS1, MX1, ENSG00000184012, UMODL1, RNA5SP492, RNU6-1149P, PDE9A, AP001628.1, ERVH48-1, U2AF1, ENSG00000286549, MIR6070, TMEM97P1, ENSG00000289546, RNU6-859P, AP001063.1, TRPM2,
ENSG00000274225, ENSG00000228709, ITGB2-AS1, BX322557.1, COL18A1, ENSG00000273796, AP001476.3, COL6A2, LOC128092249, FRG1FP, AP000547.3, TPTEP1, LINC01664, ENSG00000236325, CECR3, ENSG00000229492, ARL2BPP10, TMEM191B, DGCR5, GSC2, CLDN5, SEPTIN5, RPL8P5, MIR4761, LINC00896,
RTN4R, AC007731.5, AC007731.3, CCDC74BP1, SMPD4P1, AC002472.1, MIR649, BCRP2, UBE2L3, AP000553.3, MIR301B, MIR130B, AP000553.9, IGLVI-70, IGLVI-68, ENSG00000225741, ENSG00000227710, ENSG00000254308, IGLV3-22, ENSG00000226477, ENSG00000226420, GNAZ, ZDHHC8BP, SLC2A11, AP000350.5,
GGTLC4P, SPECC1L, ENSG00000215464, SPECC1L-ADORA2A, ADORA2A, SNRPD3, GUCD1, GGT1, ENSG00000224334, ENSG00000224806, CRYBB2P1, RNA5SP494, MYO18B, ENSG00000231933, ENSG00000226912, MIAT, ENSG00000278404, Z99774.1, MIATNB, ENSG00000276991, ENSG00000231369, MN1, RNU6-1219P, RHBDD3, EWSR1,
GAS2L1, AP1B1, ENSG00000290778, ENSG00000233010, MTMR3, HORMAD2, HORMAD2-AS1, ENSG00000289846, SEC14L2, RNU6-564P, AC004832.4, MTFP1, SLC35E4, ENSG00000237977, MORC2-AS1, RPS26P59, ENSG00000285404, ENSG00000234626, RFPL3, IGLCOR22-2, TIMP3, SYN3, ISX, HMGXB4, HMOX1,
RASD2, ENSG00000288777, APOL6, RBFOX2, APOL2, FOXRED2, CACNG2, ENSG00000234688, PVALB, NCF4, CSF2RB, CSF2RBP1, IL2RB, ENSG00000235237, CYTH4, CARD10, LGALS2, TRIOBP, EIF3L, MICALL1, SLC16A8, TMEM184B, TPTEP2-CSNK1E, ENSG00000286440, ENSG00000288106,
APOBEC3B, APOBEC3H, TAB1, MIEF1, ENTHD1, SACK1F, ENSG00000213857, EP300, ENSG00000235513, POLR3H, CSDC2, LOC105373044, MEI1, ENSG00000184068, SHISA8, SMIM45, NAGA, Z99716.2, PHETA2, ENSG00000182057, LOC101927344, SERHL, A4GALT, TTLL1-AS1, TSPO,
Z82214.1, PNPLA5, KRT18P23, PHF21B, FBLN1, WNT7B, AL121672.1, MIR3619, PKDREJ, GRAMD4, BX284656.1, LOC124905142, MIR3667HG, AL034546.1, AL022328.3, HDAC10, MAPK11, PLXNB2, PPP6R2, KLHDC7B-DT, SYCE3, CPT1B, ARSA, ENSG00000289244, AC000050.1,
RABL2B, RPL23AP82, CHL1, ENSG00000224318, CNTN4, ENSG00000288831, CRBN, LRRN1, ITPR1, GRM7-AS3, GRM7, SSUH2, OXTR, ENSG00000235338, TTLL3, ENSG00000180385, LINC00852, MIR885, SYN2, TIMP4, PPARG, CAND2, ENSG00000289809, FGD5P1, SLC6A6,
AC090957.1, SH3BP5, MIR563, GALNT15, MIR3714, ENSG00000226441, SATB1, ENSG00000228956, KCNH8, ZNF385D, ENSG00000223791, ENSG00000272554, ENSG00000271943, ENSG00000272282, RBMS3, DYNC1LI1, TRIM71, ENSG00000223899, SUSD5, RNU6-1301P, SCN10A, ENSG00000284669, RPL7AP83, ZBTB47, ENSG00000230084,
LOC124906232, HIGD1A, ENSG00000280571, ENSG00000271192, MIR138-1, ZNF35, ENSG00000236869, ENSG00000227123, CDCP1, TMEM158, CCR1, CCR3, CCR5, PRSS50, PRSS43P, ENSG00000236409, ENSG00000280173, RPS27P30, CAMP, PFKFB4, SLC25A20, LAMB2, CCDC71, GPX1, AMIGO3,
AC105935.2, MST1R, AC105935.1, MON1A, SEMA3F, MIR5787, MIR6872, ZMYND10, ENSG00000273356, GRM2, IQCF3, IQCF1, GPR62, PCBP4, ALAS1, PPM1M, UQCC5, LOC124900563, ACTR8, ENSG00000240708, ERC2, ARHGEF3-AS1, SPATA12, ABHD6, KCTD6
